# intraductal

Organism: Homo sapiens
Source: Harmonizome dataset GeneRIF Biological Term Annotations
Set type: biological term
Association: gene-biological term associations from literature-supported statements describing functions of genes
Measurement: association by literature curation

Genes (73):
MUC1, CTNNB1, EZH2, VCAN, DNMT1, CD24, GNAS, CLDN18, MUC4, PDCD4, SMAD4, DMBT1, MIR196A1, CDKN2A, ESR2, TGFA, ERBB2, BIRC5, MUC5AC, ITGA6, SOX9, MMP7, MUC2, REG4, CD44,
ZEB1, MSX2, PNLIP, CRIPTO, MIR155, KRAS, TGM2, BLID, PSMD10, MME, SHH, SNAI1, PTEN, STK11, ENG, KRT20, STAT5B, S100P, AKT1, CLDN4, IL1B, MIR21, BRAF, MIR196A2, POSTN,
BNIP3, HRAS, CDH17, CDX2, MLH1, IGF2BP3, GDF15, MUC6, PIK3CA, SERPINB5, LOC645468, DMKN, EZR, PTGS2, MSH2, CDH1, TP53, GLI1, ANKRD30A, PECAM1, CHEK2, EPCAM, VEGFA
